Organism: Danio rerio
Source: Alliance of Genome Resources curated wild-type expression
Aspect: zebrafish anatomy

Genes expressed here (1):
- plxna4 (plexin A4): (Pharyngula:Prim-25, RNA in situ) PMID:29107805

Structure: lateral forebrain bundle diencephalon
Portion of the lateral forebrain bundle that lies in the diencephalon.
Identifier: ZFA:0000379
Synonyms: lateral forebrain bundles diencephalon
Parent terms: is a diencephalic white matter; part of lateral forebrain bundle
